GO term: regulation of uterine smooth muscle contraction
Species: Sus scrofa
Database: Gene Ontology annotations
Description: Any process that modulates the frequency, rate or extent of uterine smooth muscle contraction.
Identifier: GO:0070472
Synonyms: regulation of myometrial contraction; regulation of myometrial smooth muscle contraction; regulation of myometrium contraction
Parent terms: is a regulation of smooth muscle contraction
Regulates: regulates uterine smooth muscle contraction
Child terms with annotated genes: positive regulation of uterine smooth muscle contraction (3)
Aspect: biological process
Evidence codes: IBA biological aspect of ancestor; IEA electronic annotation

Genes annotated directly (3):
- SETD3 (SET domain containing 3, actin N3(tau)-histidine methyltransferase): involved in, IBA; IEA
- TACR1 (tachykinin receptor 1): involved in, IEA
- TACR2 (tachykinin receptor 2): involved in, IEA

Further genes annotated to more specific terms (3):
GPER1 OXT OXTR
